# negative regulation of natural killer cell differentiation involved in immune response (GO:0032827)

Organism: Drosophila melanogaster
Source: FlyEnrichr library GO Biological Process 2018
Set type: genes annotated to a Gene Ontology biological process

Genes (13):
PGRP-LA PGRP-LB PGRP-LC PGRP-LD PGRP-LE PGRP-LF PGRP-SA PGRP-SB1 PGRP-SB2 PGRP-SC1a PGRP-SC1b PGRP-SC2 PGRP-SD
